# Prolonged QT interval

Organism: Homo sapiens
Source: DisGeNET, all sources
Class: Finding

Score 0.1 to 0.3 (38):
ACADL ACADVL ANK2 CACNA1C CACNA1S CAV3 CLCNKB BPTF GPC4 GABRA3 GPC3 GNAS HADH KCNE1 KCNH2 KCNJ2 KCNJ5 KCNQ1 LMNA PSMD12 SCN4B SCN5A SLC12A3 SRY STX16
PHOX2B KCNE2 AKAP9 ZMPSTE24 TRPM4 ASXL2 ALPK3 TRIM8 DNAJC19 ALG10B TECRL CAVIN1 KCNJ18

UMLS: C0151878
